Gene list: Exoribonuclease, phosphorolytic domain 2
Species: Homo sapiens
Database: Harmonizome dataset InterPro Predicted Protein Domain Annotations
Link: https://www.ebi.ac.uk/interpro/entry/IPR015847
Set type: protein domain
Association: protein-protein domain associations by sequence similarity to domain signatures
Measurement: association by computational motif search

Genes (7):
- EXOSC7 (exosome component 7)
- PNPT1 (polyribonucleotide nucleotidyltransferase 1)
- EXOSC6 (exosome component 6)
- EXOSC4 (exosome component 4)
- EXOSC5 (exosome component 5)
- EXOSC9 (exosome component 9)
- EXOSC8 (exosome component 8)
